chr24 5539134 5539944
Gallus gallus, miEAA, miRBase Cluster precursor

microRNAs (2):
gga-mir-34c, gga-mir-34b
